glutathione transport
Gallus gallus, Gene Ontology annotations

The directed movement of glutathione, the tripeptide glutamylcysteinylglycine, into, out of or within a cell, or between cells, by means of some agent such as a transporter or pore.

Identifier: GO:0034635
Parent terms: is a tripeptide transport; is a modified amino acid transport; is a sulfur compound transport
Child terms with annotated genes: glutathione transmembrane transport (4)
Aspect: biological process
Evidence codes: IEA electronic annotation; ISS sequence or structural similarity

Genes annotated directly (2):
- MGST1 (microsomal glutathione S-transferase 1): involved in, IEA
- SLC9A3R1 (SLC9A3 regulator 1): involved in, IEA; ISS

Further genes annotated to more specific terms (4):
ABCC1, SLC25A39, SLC25A40, ABCC5
